CSNK1G1
Homo sapiens, Enrichr library KEA 2015

Set type: substrates of a kinase
Resource: http://amp.pharm.mssm.edu/Enrichr

Genes (12):
- APC (APC regulator of Wnt signaling pathway)
- BID (BH3 interacting domain death agonist)
- CDK5 (cyclin dependent kinase 5)
- CSNK1E (casein kinase 1 epsilon)
- CTNNB1 (catenin beta 1)
- FOXO1 (forkhead box O1)
- LRP6 (LDL receptor related protein 6)
- NFATC3 (nuclear factor of activated T cells 3)
- PSEN2 (presenilin 2)
- SLC18A2 (solute carrier family 18 member A2)
- TP53 (tumor protein p53)
- YWHAQ (tyrosine 3-monooxygenase/tryptophan 5-monooxygenase activation protein theta)
